long
Homo sapiens, Harmonizome dataset GeneRIF Biological Term Annotations

Set type: biological term
Association: gene-biological term associations from literature-supported statements describing functions of genes
Measurement: association by literature curation

Genes (529):
PNPT1 BRAF RPS6KA3 CYP2C9 ITGB1 TFPI2 STAR HBB C4B BRD4 MAF BTRC PAPSS1 SERPINC1 MUC5B DICER1 MIR483 GSTT2B MLANA F11 RARA HACL1 KCND3 HTRA3 LARP7
KCNJ1 CYP19A1 BPIFB6 SCN4B HLA-DQB1 C1QTNF5 HSD17B12 APP EDN1 ATXN2 TP53 FOXP3 CBX2 SPAST FMR1 SUPV3L1 KCNQ1 MUC1 CETN2 GNB3 MIR145 USF2 NPTX1 HDAC5 TWIST1
KIR2DL1 CYP26B1 GSTM1 AZF1 POU3F3 TIE1 RYR1 MMP9 VEGFA MECP2 BID AVPR1A CDKN1B APC NPR2 NOTCH1 TSC22D1 ASH1L SAA2 TTR F3 LPL PANX1 MKI67 RHBDF1
AMH PAK1 WASF2 TGM3 RPA1 SRSF1 ALDH16A1 CHD7 SLC47A1 GGA1 ADIPOQ TRB MMP1 IL18 F2R KCNE1 ABCC1 BRCA1 PA2G4 ABCC8 NSD1 SCN1B AKT1 CHRNA4 SNAI2
EPS15 SLC7A11 HLA-C SFRP2 F12 ABCC2 DSG2 SOD1 HFE STAT3 MIR34A BCL11B SRD5A2 IL11 BPIFB2 FUS NFKB1 CETP EGF SNTA1 ALOX15B MCOLN2 CDC25A PARP1 PLD1
IL12B STUB1 NUTM1 CERS6 GGT1 ABCD1 TFAP2B LTA CRP CFTR ATXN1 AGO2 GCH1 PLSCR1 PSEN1 IFNG SLC6A2 PITX1 GDNF PLD2 SCN5A CREB3L4 EZR CRNDE CYBB
SPART CXCL12 DIRAS3 PAK3 LRP6 HLA-A MOV10 NOS2 EP300 S100A8 CHST1 SLC6A3 KCNJ5 VDR ACER3 GABRB2 IL15 H4C16 FGF23 IGFBP2 DFNA53 CD44 BDNF NCOA3 MALAT1
MS4A1 UBE2G2 GSK3B CCL18 CDH1 ADAR POLR2A CASP8 ANGPTL4 MYLK TOP2A MIRLET7A1 SULT2A1 DMC1 USF1 KDM1A NHERF1 F2 TACR1 SORBS1 NEDD4L KDR CPAP HRAS PARN
GSTM2 KMT2E KCND2 POU5F1 SMARCB1 TARBP2 EEA1 PML PTGS2 FFAR4 IL3 FAIM DIAPH2 CFLAR FCRLA BTK ERBB2 WFDC21P PELI1 NEWENTRY SLC45A2 LIPC PARL RPTOR ICAM1
LIG4 DLEU1 BRCA2 FSHMD1A ACSL3 MAP3K20 HMOX1 LEPR DNA2 FXN SLC25A20 TNC CENPS ANK2 PTBP1 PTX4 FGF2 CCNT1 KLK7 CERS4 ELOVL1 TNFSF10 PDE4A NEAT1 DCLRE1C
XIST IGHE GCG RHOF EPO ATM NTRK2 MIR146A RNR2 PTPRS MIR15A BAG1 CDKN2A RIGI ATP7A CNGB3 VCL GPX4 SOX2 CREB1 KMT5A IRS1 SHH S100B FEN1
CRACR2A CXCR4 STAT1 RAN DRD2 PAPPA NEIL1 RYR2 B3GALT5 CERS2 PLA2G7 SRY TNF STAU1 ADAM17 CALM1 PON1 NDNF CSF3 NEU4 MIR16-1 HMGA2 CASP2 FLT3 DMPK
MAPK1 VIM S100A12 CACNA1A HP PTGDR CACNA1C ANO2 ELAVL1 NFATC1 SLC22A1 BACE1 S100A9 DHRS4 PLAT FASLG KCNN3 SERPINE1 AUH PRKDC TOMM40 NGFR IFT80 BRD2 SAMHD1
APOBEC3G C4A DLEU2 SPG19 SELP SFTPA1 PTCSC3 POLB SLC27A4 ELK1 HDAC1 PROP1 ADORA2A OS9 HOTAIR SPTB ADRA2B DKK1 ACYP1 GSTT1 CDKN2B-AS1 DRD4 BIRC5 TSC22D2 DYNC1I1
NKRF BMP2 KCNH2 NPPB COL18A1 TGFB1 ACKR2 SPTA1 KCNJ2 H19 NR1H3 WNK1 SOX10 ADAM12 B4GALT1 TPCN1 CSH1 CHRM2 TERT F8 NRG1 VCAM1 NR3C1 JARID2 AR
ATR HTT PPP1R12A CHEK1 KRAS MIR675 SQSTM1 CA2 CTLA4 SUV39H1 JUND LINC-PINT IGF2 GACAT2 PRLR EGFR SLC22A2 TFF3 PHKG2 YWHAG NANOG XRCC6 PTGES2 PTX3 MTHFR
SCP2 VWF MDM2 ELOVL4 MEG3 RELA ACKR3 EDNRB MCM10 C1QA PVT1 CNR1 INSR CHRM3 TRAF1 NUB1 KMT2A SLC6A4 LAMA5 DEK HLA-DRB1 IFNG-AS1 FAM20C GRIN3B SP1
CAV3 APOE CD34 ESR1 HLA-DPB1 PDE4D CTNNB1 IMPDH1 SRC PRC1 CFDP1 CDKN1A CYBA LEP OPRK1 IGF1 CD247 RGN SNCA TARBP1 MET KLK3 SAA1 AFAP1 PDGFRA
ITGA2 XRCC4 CLU TG PRKN MYO10 APOB MAPT PPARA ORAI1 PCNA RBM38 DNTT RUNX1 RAPGEF3 ERVW-1 FCGR2B GABBR1 GNAS CERS3 MAPK8 IL4 NOS3 CHRM1 CLASP1
NHEJ1 UPF1 STRA13 MMP3 PPARD MAOA BCHE HSP90AA1 POLA1 CEACAM1 IL6 COMT ADGRG6 TSC22D4 OTOF KCNE2 INS GTF2I NOS1AP CASR ATP7B KRT19 SHOX TARDBP PRL
FAS CAPN2 ADAMTS13 RASSF5 IL2RA IGF1R SPTLC1 NOS1 FABP1 HULC CPSF6 MYCN FHL3 SHBG CCAT1 SOX9 ACAT1 PRNP ALK MYC HPRT1 NAIP HIF1A ITGB2 SP3
ABCB1 CCR5 GNRHR EZH2
